# MP_ABNORMAL_ALVEOLAR_LAMELLAR_BODY_MORPHOLOGY

Organism: Mus musculus
Source: MSigDB 2026.2.Mm, Mammalian Phenotype Ontology

any structural anomaly of the specialized secretory organelles found in the cytoplasm of type II pneumocytes and involved in the synthesis, secretion, and reutilization of pulmonary surfactant

Members (32):
- Npc1 (NPC intracellular cholesterol transporter 1)
- Abca12 (ATP-binding cassette, sub-family A member 12)
- Sftpd (surfactant associated protein D)
- Epas1 (endothelial PAS domain protein 1)
- Atg101 (autophagy related 101)
- Sftpc (surfactant associated protein C)
- Egfr (epidermal growth factor receptor)
- Lhx4 (LIM homeobox protein 4)
- Cited2 (Cbp/p300-interacting transactivator, with Glu/Asp-rich carboxy-terminal domain, 2)
- Lamp3 (lysosomal-associated membrane protein 3)
- Cby1 (chibby family member 1, beta catenin antagonist)
- Wfdc2 (WAP four-disulfide core domain 2)
- Npc2 (NPC intracellular cholesterol transporter 2)
- Hps1 (HPS1, biogenesis of lysosomal organelles complex 3 subunit 1)
- Atp23 (ATP23 metallopeptidase and ATP synthase assembly factor homolog)
- Ccn2 (cellular communication network factor 2)
- Sftpb (surfactant associated protein B)
- Nos3 (nitric oxide synthase 3, endothelial cell)
- Fstl1 (follistatin-like 1)
- Adgrf5 (adhesion G protein-coupled receptor F5)
- Gyg1 (glycogenin 1)
- Hspa5 (heat shock protein family A (Hsp70) member 5)
- Pthlh (parathyroid hormone-like peptide)
- Emb (embigin)
- Mcrip1 (MAPK regulated corepressor interacting protein 1)
- Rcn3 (reticulocalbin 3, EF-hand calcium binding domain)
- Rab38 (RAB38, member RAS oncogene family)
- Tmem38b (transmembrane protein 38B)
- Lyst (lysosomal trafficking regulator)
- Ndst1 (N-deacetylase/N-sulfotransferase (heparan glucosaminyl) 1)
- Hsd11b1 (hydroxysteroid 11-beta dehydrogenase 1)
- Abca3 (ATP-binding cassette, sub-family A member 3)

Exact source: MP:0010813
